Organism: Drosophila melanogaster
Source: Alliance of Genome Resources curated wild-type expression

Genes expressed here (2):
- pros (prospero): (pupal stage P5(ii), immunohistochemistry) PMID:12606283; (pupal stage, in situ reporter) PMID:12606283
- neur (neuralized): (pupal stage P5(ii), in situ reporter) PMID:12606283

Structure: external sensory organ precursor cell IIc
Second-order precursor cell of multi-innervated external sense organs. It divides to produce only neuronal progeny.
Identifier: FBbt:00100023
Synonyms: pIIc; SOPIIc
Parent terms: is a external sensory organ precursor cell
